Organism: Xenopus laevis
Source: Gene Ontology annotations
Aspect: molecular function
Evidence codes: IEA electronic annotation; ISS sequence or structural similarity

Genes annotated directly (1):
- arsk.L (arylsulfatase family member K L homeolog): enables, IEA; ISS

GO term: glucuronate-2-sulfatase activity
Catalysis of the hydrolysis of the 2-sulfate groups of the 2-O-sulfo-D-glucuronate residues of chondroitin sulfate, heparin and heparitin sulfate.
Identifier: GO:0015024
Synonyms: glucuronate-2-sulphatase activity
Parent terms: is a sulfuric ester hydrolase activity
